MP:0004901 decreased male germ cell number
Mus musculus, Enrichr library MGI Mammalian Phenotype 2017

Set type: genes associated with a phenotype

Genes (79):
Acvr2a, Adra1b, Alkbh1, Ap1g1, Ar, Arl4a, Bcl2l2, Bmp8b, Brdt, Brwd1, Cadm1, Camk4, CCDC169-SOHLH2, Chd5, Cnot7, Creb3l4, Cyp19a1, Cyp26b1, Cit, Dmc1, Dmrt1, Dmrtc2, Dnd1, Dnmt3l, Egr4,
Ehd4, Esr1, Etv5, Faap20, Fancl, Fshb, Gja1, Herc2, Hip1, Hmga1, Hsf2, Ing2, Itpa, Kif18a, Kit, Kitl, Mad2l2, Map7, Mcm9, Mcph1, Morc1, Psap, Mybl1, Nanos2, Nhlh2,
Nphp1, Nr0b1, Nxf2, Oca2, Pafah1b2, Pds5b, Piwil4, Plk4, Pms2, Pot1b, Ppp1cc, Prdm9, Rad18, Ranbp9, Rnf168, Rxfp2, Safb, Slc12a2, Sox2, Sun1, Taf4b, Tex15, Tex19.1, Tsc22d3, Ubb,
Vrk1, Wdr48, Zbtb16, Zfp42
